Organism: Sus scrofa
Source: Gene Ontology annotations
Aspect: biological process
Evidence codes: IEA electronic annotation

Genes annotated directly (1):
- ZDHHC3 (zinc finger DHHC-type palmitoyltransferase 3): involved in, IEA

GO term: lipoprotein localization to membrane
A process in which a lipoprotein is transported to, or maintained in, a specific location in a membrane.
Identifier: GO:0044873
Parent terms: is a lipoprotein localization; is a localization within membrane
